Organism: Mus musculus
Source: miEAA, miRPathDB GO Biological process mature

microRNAs (1):
- mmu-miR-16-5p

microRNA set: calcium ion transport into cytosol
